Cohen Hayden syndrome
Homo sapiens, Enrichr library Rare Diseases AutoRIF Gene Lists

Set type: genes associated with a disease
Resource: https://amp.pharm.mssm.edu/geneshot/

Genes (83):
ABR AGGF1 AIDA AKT1 AKT2 AKT3 ARC BAD BMP2 BMPR1A BOLL BRCA1 C2 C5 CALB2 CD14 CD34 CD68 CDKN1B CIC CPZ DBH DOCK8 FGF8 FOXC2
GFAP GNAQ GPC3 GPT HAL KIT KLF4 KRIT1 LEFTY1 LEFTY2 MAL MAP2 MAPT MTOR MYOG NDP NF1 NF2 NODAL NOTCH3 NSF OSCAR PAH PALM PDCD10
PDGFB PI3 PIK3C2A PIK3CA PIK3R2 PIP PITX2 PKD1 PTEN PTPN11 RASA1 RHEB RHO SDHB SDHD SELL SHH SMAD4 SMO SOX18 SRI STAT3 TEP1 TERT TNF
TPTE TRAF7 TSC1 TSC2 TYK2 UBC UBE2L3 VHL
